# Cholangitis

Organism: Homo sapiens
Source: Human Phenotype Ontology gene annotations

Inflammation of the biliary ductal system, affecting the intrahepatic or extrahepatic portions, or both.

Genes with this phenotype in their diseases (20):
- BCAP31 (B cell receptor associated protein 31): CADDS (ORPHA:369942, frequent)
- IGHG2 (immunoglobulin heavy constant gamma 2 (G2m marker)): Recurrent infections associated with rare immunoglobulin isotypes deficiency (ORPHA:183675, very rare)
- REL (REL proto-oncogene, NF-kB subunit): immunodeficiency 92 (OMIM:619652, 1/1)
- ABCD1 (ATP binding cassette subfamily D member 1): CADDS (ORPHA:369942, frequent)
- DZIP1L (DAZ interacting zinc finger protein 1 like): Autosomal recessive polycystic kidney disease (ORPHA:731, occasional)
- ABCB4 (ATP binding cassette subfamily B member 4): Low phospholipid-associated cholelithiasis (ORPHA:69663, occasional); gallbladder disease 1 (OMIM:600803)
- WDR35 (WD repeat domain 35): cranioectodermal dysplasia 2 (OMIM:613610)
- IL36RN (interleukin 36 receptor antagonist): psoriasis 14, pustular (OMIM:614204, 3/16)
- IFT140 (intraflagellar transport 140): short-rib thoracic dysplasia 9 with or without polydactyly (OMIM:266920, 1/1)
- BCS1L (BCS1 ubiquinol-cytochrome c reductase complex chaperone): mitochondrial complex III deficiency nuclear type 1 (OMIM:124000)
- ITCH (itchy E3 ubiquitin protein ligase): Syndromic multisystem autoimmune disease due to Itch deficiency (ORPHA:228426, occasional)
- IGKC (immunoglobulin kappa constant): Recurrent infections associated with rare immunoglobulin isotypes deficiency (ORPHA:183675, very rare)
- PSKH1 (protein serine kinase H1): cholestasis, progressive familial intrahepatic, 13 (OMIM:620962, 1/1)
- XIAP (X-linked inhibitor of apoptosis): X-linked lymphoproliferative disease due to XIAP deficiency (ORPHA:538934, occasional)
- IL21R (interleukin 21 receptor): cryptosporidiosis-chronic cholangitis-liver disease syndrome (OMIM:615207, 4/4)
- FLT3LG (fms related receptor tyrosine kinase 3 ligand): immunodeficiency 125 (OMIM:620926, 3/3)
- CIITA (class II major histocompatibility complex transactivator): MHC class II deficiency (OMIM:209920)
- PKHD1 (PKHD1 ciliary IPT domain containing fibrocystin/polyductin): Caroli disease (ORPHA:53035, frequent); Autosomal recessive polycystic kidney disease (ORPHA:731, occasional)
- MED12 (mediator complex subunit 12): cholestasis-pigmentary retinopathy-cleft palate syndrome (OMIM:301068, 1/4)
- OAS2 (2'-5'-oligoadenylate synthetase 2): autoimmune interstitial lung, joint, and kidney disease (OMIM:621409, 1/1)

Further genes annotated to more specific terms (11):
CD40LG, CLDN1, DCDC2, DOCK8, ITGAV, KIF12, MAP2K1, NRAS, RFX5, RFXANK, RFXAP

Identifier: HP:0030151
Synonyms: Bile duct inflammation
Parent terms: is a Abnormal biliary tract morphology; is a Increased inflammatory response
Child terms with annotated genes: Sclerosing cholangitis (14)
